MTRF1L (Homo sapiens): relations recorded in curated interaction databases

MTRF1L interacts with AARS2 (BioGRID) [PMID 32877691, 34079125]; ABCB7 (BioGRID) [PMID 32877691]; ACAD9 (IntAct/BioGRID) [PMID 28514442, 32877691, 33961781]; ACADM (BioGRID) [PMID 32877691]; ACADVL (BioGRID) [PMID 32877691]; ACAT1 (BioGRID) [PMID 32877691]; ACOT1 (BioGRID) [PMID 32877691]; ACOT2 (BioGRID) [PMID 32877691]; AFG3L2 (BioGRID) [PMID 32877691]; AK4 (BioGRID) [PMID 32877691]; ALAS1 (BioGRID) [PMID 32877691]; ALDH4A1 (BioGRID) [PMID 32877691]; ATP5F1B (BioGRID) [PMID 32877691]; ATP5IF1 (BioGRID) [PMID 32877691]; ATP5MF-PTCD1 (BioGRID) [PMID 32877691]; ATP5PB (BioGRID) [PMID 32877691]; ATP5PF (BioGRID) [PMID 32877691]; ATPAF1 (BioGRID) [PMID 32877691]; BAG1 (BioGRID) [PMID 34428256]; BCKDHA (BioGRID) [PMID 32877691]; BCS1L (BioGRID) [PMID 32877691]; CARS2 (BioGRID) [PMID 32877691]; CDK5RAP1 (BioGRID) [PMID 32877691]; CENPV (BioGRID) [PMID 32877691]; CHI3L1 (IntAct/BioGRID) [PMID 26186194, 28514442, 33961781].
MTRF1L interacts with CLPP (BioGRID) [PMID 31056398, 32628020]; CLPX (BioGRID) [PMID 32877691]; COQ5 (BioGRID) [PMID 32877691]; COQ8B (BioGRID) [PMID 32877691]; COX4I1 (BioGRID) [PMID 32877691]; COX5A (BioGRID) [PMID 32877691]; CRYZ (BioGRID) [PMID 32877691]; CS (BioGRID) [PMID 32877691, 34079125]; DAP3 (BioGRID) [PMID 32877691]; DARS2 (BioGRID) [PMID 32877691]; DBT (BioGRID) [PMID 32877691]; DHTKD1 (BioGRID) [PMID 32877691]; DHX30 (BioGRID) [PMID 32877691]; DLAT (BioGRID) [PMID 32877691]; DLST (BioGRID) [PMID 32877691]; EARS2 (BioGRID) [PMID 32877691]; ECHS1 (BioGRID) [PMID 32877691]; ECSIT (BioGRID) [PMID 32877691]; ELAC2 (BioGRID) [PMID 32877691]; ERAL1 (BioGRID) [PMID 32877691]; ETFA (BioGRID) [PMID 32877691]; ETFB (BioGRID) [PMID 32877691]; FASTKD2 (BioGRID) [PMID 32877691]; FASTKD5 (BioGRID) [PMID 32877691]; FECH (BioGRID) [PMID 32877691].
MTRF1L interacts with GADD45GIP1 (BioGRID) [PMID 32877691]; GATB (BioGRID) [PMID 32877691]; GATD3 (BioGRID) [PMID 32877691]; GCDH (BioGRID) [PMID 32877691]; GFM1 (BioGRID) [PMID 32877691]; GLS (BioGRID) [PMID 32877691]; GLUD1 (BioGRID) [PMID 32877691]; GRPEL1 (BioGRID) [PMID 32877691]; GRSF1 (BioGRID) [PMID 32877691]; GTPBP10 (BioGRID) [PMID 32877691]; GTPBP3 (BioGRID) [PMID 32877691]; GTPBP6 (BioGRID) [PMID 32877691]; GUF1 (BioGRID) [PMID 32877691]; HADH (BioGRID) [PMID 32877691]; HADHA (BioGRID) [PMID 32877691]; HARS2 (BioGRID) [PMID 32877691]; HEMK1 (IntAct/BioGRID) [PMID 26186194, 28514442, 33961781]; HINT2 (BioGRID) [PMID 32877691]; HNF4A (BIND) [PMID 14988562]; HNRNPL (BioGRID) [PMID 32877691]; HSD17B10 (BioGRID) [PMID 32877691]; HSDL2 (BioGRID) [PMID 32877691]; HSPA9 (BioGRID) [PMID 32877691]; HSPE1 (BioGRID) [PMID 32877691]; IARS2 (BioGRID) [PMID 32877691].
MTRF1L interacts with IBA57 (BioGRID) [PMID 32877691]; KGD4 (BioGRID) [PMID 32877691]; LARS2 (BioGRID) [PMID 32877691]; LETM1 (BioGRID) [PMID 32877691]; LONP1 (BioGRID) [PMID 32877691]; LRPPRC (BioGRID) [PMID 32877691]; LYRM4 (BioGRID) [PMID 32877691]; LYRM7 (BioGRID) [PMID 32877691]; MDH2 (BioGRID) [PMID 32877691]; ME2 (BioGRID) [PMID 32877691]; MECR (BioGRID) [PMID 26344197]; MGME1 (BioGRID) [PMID 32877691]; MGST3 (IntAct) [PMID 29568061]; MMAB (BioGRID) [PMID 32877691]; MRM1 (BioGRID) [PMID 29568061]; MRM3 (BioGRID) [PMID 32877691]; MRPL1 (BioGRID) [PMID 32877691]; MRPL10 (BioGRID) [PMID 32877691]; MRPL12 (BioGRID) [PMID 32877691]; MRPL13 (BioGRID) [PMID 32877691]; MRPL15 (BioGRID) [PMID 32877691]; MRPL16 (BioGRID) [PMID 32877691]; MRPL17 (BioGRID) [PMID 32877691]; MRPL19 (BioGRID) [PMID 32877691]; MRPL2 (BioGRID) [PMID 32877691].
MTRF1L interacts with MRPL20 (BioGRID) [PMID 32877691]; MRPL21 (BioGRID) [PMID 32877691]; MRPL22 (BioGRID) [PMID 32877691]; MRPL23 (BioGRID) [PMID 32877691]; MRPL24 (BioGRID) [PMID 32877691]; MRPL27 (BioGRID) [PMID 32877691]; MRPL28 (BioGRID) [PMID 32877691]; MRPL3 (BioGRID) [PMID 32877691]; MRPL30 (BioGRID) [PMID 32877691]; MRPL37 (BioGRID) [PMID 32877691]; MRPL38 (BioGRID) [PMID 32877691]; MRPL39 (BioGRID) [PMID 32877691]; MRPL4 (BioGRID) [PMID 32877691]; MRPL40 (BioGRID) [PMID 32877691]; MRPL41 (BioGRID) [PMID 32877691]; MRPL42 (BioGRID) [PMID 32877691]; MRPL43 (BioGRID) [PMID 32877691]; MRPL44 (BioGRID) [PMID 32877691]; MRPL45 (BioGRID) [PMID 32877691]; MRPL46 (BioGRID) [PMID 32877691]; MRPL47 (BioGRID) [PMID 32877691]; MRPL48 (BioGRID) [PMID 32877691]; MRPL49 (BioGRID) [PMID 32877691]; MRPL50 (BioGRID) [PMID 32877691]; MRPL51 (BioGRID) [PMID 32877691].
MTRF1L interacts with MRPL52 (BioGRID) [PMID 32877691]; MRPL53 (BioGRID) [PMID 32877691]; MRPL54 (BioGRID) [PMID 32877691]; MRPL55 (BioGRID) [PMID 32877691]; MRPL58 (BioGRID) [PMID 32877691]; MRPL9 (BioGRID) [PMID 32877691]; MRPS10 (BioGRID) [PMID 32877691]; MRPS11 (BioGRID) [PMID 32877691]; MRPS14 (BioGRID) [PMID 32877691]; MRPS16 (BioGRID) [PMID 32877691]; MRPS17 (BioGRID) [PMID 32877691]; MRPS18A (BioGRID) [PMID 32877691]; MRPS18B (BioGRID) [PMID 32877691]; MRPS18C (BioGRID) [PMID 32877691]; MRPS2 (BioGRID) [PMID 32877691]; MRPS22 (BioGRID) [PMID 32877691]; MRPS23 (BioGRID) [PMID 32877691]; MRPS24 (BioGRID) [PMID 32877691]; MRPS25 (BioGRID) [PMID 32877691]; MRPS26 (BioGRID) [PMID 32877691]; MRPS27 (BioGRID) [PMID 32877691]; MRPS28 (BioGRID) [PMID 32877691]; MRPS30 (BioGRID) [PMID 32877691]; MRPS31 (BioGRID) [PMID 32877691]; MRPS33 (BioGRID) [PMID 32877691].
MTRF1L interacts with MRPS34 (BioGRID) [PMID 32877691]; MRPS35 (BioGRID) [PMID 32877691]; MRPS5 (BioGRID) [PMID 32877691]; MRPS6 (BioGRID) [PMID 32877691]; MRPS7 (BioGRID) [PMID 32877691]; MRPS9 (BioGRID) [PMID 32877691]; MRRF (BioGRID) [PMID 32877691]; MTERF3 (BioGRID) [PMID 32877691]; MTIF2 (BioGRID) [PMID 32877691]; MTNAP1 (BioGRID) [PMID 32877691]; MTPAP (BioGRID) [PMID 32877691]; MTRES1 (BioGRID) [PMID 32877691]; MTRF1 (BioGRID) [PMID 32877691]; NDUFA12 (BioGRID) [PMID 32877691]; NDUFA2 (BioGRID) [PMID 32877691]; NDUFA5 (BioGRID) [PMID 32877691]; NDUFA6 (BioGRID) [PMID 32877691]; NDUFA7 (BioGRID) [PMID 32877691]; NDUFA9 (BioGRID) [PMID 32877691]; NDUFAF1 (BioGRID) [PMID 32877691]; NDUFAF2 (BioGRID) [PMID 32877691]; NDUFAF4 (BioGRID) [PMID 32877691]; NDUFS1 (BioGRID) [PMID 32877691]; NDUFS2 (BioGRID) [PMID 32877691]; NDUFS3 (BioGRID) [PMID 32877691].
MTRF1L interacts with NDUFS4 (BioGRID) [PMID 32877691]; NDUFS6 (BioGRID) [PMID 32877691]; NDUFS7 (BioGRID) [PMID 32877691]; NDUFS8 (BioGRID) [PMID 32877691]; NDUFV1 (BioGRID) [PMID 32877691]; NDUFV2 (BioGRID) [PMID 32877691]; NDUFV3 (BioGRID) [PMID 32877691]; NFS1 (BioGRID) [PMID 32877691]; NIPSNAP1 (BioGRID) [PMID 32877691]; NME4 (BioGRID) [PMID 32877691]; NNT (BioGRID) [PMID 32877691]; NOA1 (BioGRID) [PMID 32877691]; NT5DC2 (BioGRID) [PMID 32877691]; NUDT19 (BioGRID) [PMID 32877691]; OAT (BioGRID) [PMID 32877691]; OGDH (BioGRID) [PMID 32877691]; PAM16 (BioGRID) [PMID 32877691]; PDE12 (BioGRID) [PMID 32877691]; PDHA1 (BioGRID) [PMID 32877691, 34079125]; PDHB (BioGRID) [PMID 32877691]; PDHX (BioGRID) [PMID 32877691]; PDIA6 (IntAct/BioGRID) [PMID 30021884]; PDK1 (IntAct/BioGRID) [PMID 29568061, 32877691]; PDK3 (BioGRID) [PMID 32877691]; PDPR (BioGRID) [PMID 32877691].
MTRF1L interacts with PDS5B (IntAct/BioGRID) [PMID 30021884]; PMPCA (BioGRID) [PMID 32877691]; PMPCB (BioGRID) [PMID 32877691]; PNPT1 (BioGRID) [PMID 32877691]; POLDIP2 (BioGRID) [PMID 32877691]; POLG (BioGRID) [PMID 32877691]; POLRMT (BioGRID) [PMID 32877691]; PPA2 (BioGRID) [PMID 32877691]; PPIF (BioGRID) [PMID 32877691]; PREPL (BioGRID) [PMID 32877691]; PRKN (BioGRID) [PMID 35256949]; PRORP (BioGRID) [PMID 32877691]; PRPSAP2 (BioGRID) [PMID 26344197]; PTCD3 (BioGRID) [PMID 32877691]; PYCR1 (BioGRID) [PMID 32877691]; PYCR2 (BioGRID) [PMID 32877691]; QRSL1 (BioGRID) [PMID 32877691]; RARS2 (BioGRID) [PMID 32877691]; RTN4IP1 (BioGRID) [PMID 32877691]; SARS2 (BioGRID) [PMID 32877691]; SDHA (BioGRID) [PMID 32877691]; SDHAF3 (BioGRID) [PMID 32877691]; SHMT2 (BioGRID) [PMID 32877691]; SLIRP (BioGRID) [PMID 32877691]; SSBP1 (BioGRID) [PMID 32877691].
MTRF1L interacts with STOML2 (BioGRID) [PMID 32877691]; SUCLA2 (BioGRID) [PMID 32877691]; SUPV3L1 (BioGRID) [PMID 32877691]; TACO1 (BioGRID) [PMID 32877691]; TARS2 (BioGRID) [PMID 32877691]; TEFM (BioGRID) [PMID 32877691]; THEM4 (BioGRID) [PMID 32877691]; TIMM44 (BioGRID) [PMID 32877691]; TIMMDC1 (BioGRID) [PMID 32877691]; TRAP1 (BioGRID) [PMID 34079125]; TRMT10C (BioGRID) [PMID 32877691]; TRMT5 (BioGRID) [PMID 32877691]; TRMT61B (IntAct/BioGRID) [PMID 29568061]; TSFM (BioGRID) [PMID 32877691]; TTC4 (BioGRID) [PMID 33961781]; TWNK (BioGRID) [PMID 32877691]; UQCC1 (BioGRID) [PMID 32877691]; VARS2 (BioGRID) [PMID 32877691]; VWA8 (BioGRID) [PMID 32877691].